# Mandibuloacral dysplasia associated to MTX2

Organism: Homo sapiens
Source: Orphanet rare diseases and associated genes

A rare primary bone dysplasia characterized by postnatal growth retardation, generalized lipodystrophy, skeletal (delayed closure of sutures, clavicular hypoplasia, dysplastic femoral head, acroosteolysis of distal phalanges, osteopenia/osteoporosis) and cardiac manifestations (including left ventricular hypertrophy, mitral valve calcifications/prolapse/insufficiency and mitral regurgitation), skin changes (atrophic skin, poikiloderma and hyperkeratosis), progeroid traits, and dysmorphic facial features (including prominent eyes, long pinched nose, full cheeks, microstomia and mandibular hypoplasia). Most of the patients also present with sparse body hair, nail dystrophy, joint contracture, hypotonia, hepatosplenomegaly and hypertension. Additional clinical features may include renal glomerulosclerosis and severe proteinuria, recurrent pulmonary infections and seizures.

Associated genes (1):
- MTX2 (metaxin 2): disease-causing germline mutation(s), PMID:36269149

Identifier: ORPHA:647667
Parent terms: is a Primary osteolysis; is a Progeroid syndrome; is a Genetic progeroid syndrome
